# apical constriction (GO:0003383)

Organism: Drosophila melanogaster
Source: FlyEnrichr library GO Biological Process 2018
Set type: genes annotated to a Gene Ontology biological process

Genes (24):
alpha-Cat, crb, cta, dia, dyl, fog, Gprk2, hop, m, mey, neo, nyo, RhoGAP71E, RhoGEF2, Rok, smog, sqh, Traf4, tsl, tyn, upd1, WASp, xit, zye
